# spermatogenic failure, X-linked, 5

Organism: Homo sapiens
Source: GenCC gene-disease validity submissions

Genes (1):
- SSX1 (SSX family member 1): strong (x-linked, Labcorp Genetics (formerly Invitae)) PMID:36796361

Identifier: MONDO:0859477
